Organism: Mus musculus
Source: UniBind robust binding sites (part 1 of 6)
Method: ChIP-seq peaks with a well-placed motif match, within 1000 bases of a transcription start site; from most of the collection's experiments

Genes with a site, most supported first (15585):
Uggt1, Arid5a, Chrng, Gm28199, Hes6, ENSMUSG00000101102, Ppfia4, Cnih4, Ado, Rhobtb1, Gm29585, Erbb3, C030013C21Rik, Nme1, Nme1-nme2, Krtap1-5, Krtap4-2, Btbd17, Ncoa1, Ttc32, Ston2, Gm47523, Cep72, Mrps16, Has2os,
Myc, Sack1h, Pvalb, AU021063, Gm34567, Mymx, Gm18138, Gm25406, Cdc42ep3, 0610012D04Rik, Gm29992, Gm50097, Camk2a, Ctif, Pcx, Mus81, Acta2, Myof, Slf2, Gm50339, Pla2r1, Chrna1, ENSMUSG00000087473, Ryr3, ENSMUSG00000087056,
Pcif1, Cebpb, Npepl1, Gar1, Ssx2ip, Ttll7, Scp2, Cmpk1, Gm24045, Gm19088, Klhl8, Lrrc8b, ENSMUSG00000080412, Drc10, Tpcn1, Gm15846, Tmem120b, Gm42838, Hmgb1, Chn2, Gm44207, Mir7660, Zfand4, Emp1, Dmpk,
ENSMUSG00000109962, Chrdl2, Exoc3l, Nob1, Mir5618, Slc9a9, Atp2c1, Gpr62, Arpp21, Ubp1, ENSMUSG00000083210, Pcmtd1, Vcpip1, Gm39590, Sulf1, Gm37409, Eya1, Lincmd1, Mir206, Dst, Arhgef4, Smim39, Gm28415, 1110002O04Rik, Gm38049,
ENSMUSG00000102762, Ankrd23, Sema4c, ENSMUSG00000087589, ENSMUSG00000102650, Gm37309, Tbc1d8, Mrps9, ENSMUSG00000041878, Tgfbrap1, AI597479, Gm18303, Gm28320, Nabp1, Stk17b, Gm37863, Mob4, Mpp4, Vwc2l, ENSMUSG00000099707, Igfbp2, Gm29358, Pnkd, Rnf25, Stk36,
Prkag3, Tuba4a, Des, Obsl1, Inha, 2310015K22Rik, ENSMUSG00000065055, Trip12, ENSMUSG00000094834, Htr2b, Chrnd, Neu2, Rab17, Lrrfip1, Ramp1, Per2, Dusp28, Mterf4, Gm28535, Farp2, Gm28536, Macir, Gm53038, Clasp1, Gm28466,
Ralb, ENSMUSG00000101224, Steap3, Actr3, Slc35f5, ENSMUSG00000101015, Lemd1, Tmcc2, Dstyk, Gm37368, Gm28441, Btg2, Gm38140, Lmod1, Shisa4, Tnnt2, Tmem9, Cacna1s, Dennd1b, Rgs2, 2810414N06Rik, Edem3, Glul, Xpr1, Sec16b,
Gm37212, Fmo1, Mpc2, Dcaf6, Gm7626, Gm37982, Mir6347, Usf1, Atp1a2, Pigm, Zbtb18, ENSMUSG00000101746, Kif26b, Psen2, Gm38293, Fbxo28, ENSMUSG00000102234, Gm37542, ENSMUSG00000094807, Disp1, Atf3, Gm10516, Gm37055, ENSMUSG00000100872, Sertad4,
Gm15867, A130010J15Rik, G0s2, Esr1, Pcmt1, Stxbp5, ENSMUSG00000112146, Cited2, Txlnb, Abracl, Gm47843, Stx7, ENSMUSG00000112803, Arhgap18, Lama2, Tspyl4, Mfsd4b3-ps, ENSMUSG00000090708, Sobp, 9030612E09Rik, Gm23223, Ddit4, Psap, Gm17455, Ccar1,
Mypn, Ube2d1, Slc19a1, Pttg1ip, Agpat3, Gm47992, Wdr18, Sbno2, 2310011J03Rik, Adamtsl5, Jsrp1, Gadd45b, ENSMUSG00000085779, Mir1191b, Hcfc2, Txnrd1, ENSMUSG00000112084, Gm15990, Gm16271, Gm48144, Mir7688, Tmcc3, Cradd, Socs2, ENSMUSG00000112316,
Gm48427, Gm33782, Osbpl8, ENSMUSG00000112430, Tph2, Mdm2, Dyrk2, Tmbim4, Llph, Stac3, ENSMUSG00000086499, Naca, Spryd4, Coq10a, Gm26347, Esyt1, Pa2g4, Rab5b, Dnajc14, Gdf11, Cd63, Pisd-ps1, Limk2, Rnf185, 8430429K09Rik,
Smtn, Tcn2, Ascc2, Ap1b1, Gm25142, Znrf3, Xbp1, Pgam2, H2az2, ENSMUSG00000085652, Sertad2, Ugp2, Gm12043, Ahsa2, 1700030C12Rik, Gm47279, Rtn4, ENSMUSG00000085772, Nsg2, Gm12153, ENSMUSG00000092894, Zfp354b, Cdc42se2, Gm2a, Sparc,
Rnf187, Obscn, Nt5m, Med9, Med9os, Rai1, Mief2, Mir5100, Adora2b, Trim16, Pmp22, ENSMUSG00000085532, Myh3, Stx8, Cfap52, Gm12303, Gm12305, Myh10, Borcs6, ENSMUSG00000072809, Atp1b2, Chrnb1, Nlgn2, Tmem256, Mir3971,
ENSMUSG00000087059, Nxn, Myo18a, Tlcd1, Mir7653, Lyrm9, Nos2, Unc45b, Synrg, Ggnbp2, Gm11439, Tubd1, Rps6kb1, Mmd, Sgca, Tac4, Nfe2l1, Kpnb1, Npepps, Gm11592, Arhgap23, 2410003L11Rik, Cwc25, Psmd3, ENSMUSG00000085955,
Krt10, Gm11940, Krtap4-7, Krtap4-25, Gm52962, Krtap16-1, Dnajc7, Nkiras2, Rundc1, Gm27029, Ptges3l, 4930417O22Rik, Dusp3, Cfap97d1, Asb16, ENSMUSG00000086283, Myl4, Prr29, Polg2, Cacng1, Arsg, Wipi1, Prkar1a, Kcnj2, Sox9,
Ttyh2, Cd300a, Nat9, Slc38a12, Hid1, Nup85, Grb2, Smim5, Erln, Galk1, Zacn-ps, St6galnac2, Mfsd11, Srsf2, Gm11734, Birc5, Pgs1, C1qtnf1, Gm11752, Tepsin, Ndufaf8, Slc25a10, ENSMUSG00000086929, Arhgdia, ENSMUSG00000102881,
Pycr1, Myadml2, Myadml2os, ENSMUSG00000053613, Fn3k, Gm31938, Gm17541, 5033421B08Rik, ENSMUSG00000042976, ENSMUSG00000103287, Gm36495, Odc1, Gm22748, Gm26211, Gm48897, Dcdc2c, Adi1, ENSMUSG00000092931, Arl4a, Arl4aos, Nrcam, Gm527, Fkbp3, Ppm1a, Gm48653,
Gm33929, Rhoj, Fut8, Garin2, Tmem229b, Dcaf5, Ttc9, Sipa1l1, Gm47748, ENSMUSG00000113776, Ltbp2, D030025P21Rik, Gm48015, Ptpn21, Kcnk13, Gm10432, Asb2, Serpina6, Gm26912, Gm15996, Inf2, ENSMUSG00000113830, ENSMUSG00000097476, Gm35413, Wdr37,
Gm48890, Gng4, Inhba, BC005537, A530084C06Rik, Wrnip1, Serpinb1a, Gm47065, Gm47730, ENSMUSG00000100022, Txndc5, Smim13, Gm48570, A330076C08Rik, Gm47460, Nhlrc1, ENSMUSG00000097375, Gm37238, ENSMUSG00000095214, Ninj1, Susd3, Tes3-ps, Gm48052, Gm48623, Rnf44,
B230219D22Rik, Mir6369, Isca1, ENSMUSG00000089875, ENSMUSG00000114490, Gm47602, Zfp367, Gm47513, Habp4, Cdk20, ENSMUSG00000113696, Gm47469, Cast, Ell2, ENSMUSG00000114125, Glrx, Arb2a, Polr3g, Mblac2, Mef2c, ENSMUSG00000089940, Ssbp2, Arsb, Gm47210, Cert1,
Gm48133, Gcnt4, Gm29501, Map1b, Gm41043, Gm47007, Gm47851, Gpbp1, Slc38a9, Ccno, Kctd6, Ngly1, Oxsm, Gm7084, Nid2, Synpo2l, Ap3m1, Adk, Dusp13b, Gm32307, Dennd6a, Prkcd, Mustn1, Sh3bp5, ENSMUSG00000057606,
ENSMUSG00000115523, Bmpr1a, Gm17110, Rgr, Cgrrf1, ENSMUSG00000061510, Samd4, ENSMUSG00000115100, Gm18811, Ktn1, Chd8, Gm43766, Mrpl52, Zfhx2, Ipo4, Cpap, Zmym2, Shisa2, Spata13, Dleu2, ENSMUSG00000097997, ENSMUSG00000098626, Gm17941, Fdft1, Kif13b,
Hmbox1, Ints9, Gm48433, ENSMUSG00000114618, Dpysl2, Gm5464, Kctd9, Mir6950, Pdlim2, Gm49293, Rb1, ENSMUSG00000115002, Gm49199, Spry2, Dzip1, Tmtc4, Rimoc1, Gm2093, Myo10, Trio, Cmbl, Cpq, Laptm4b, Ywhaz, Gm15941,
Azin1, Gm49077, Baalc, Slc25a32, Dcaf13, Oxr1, ENSMUSG00000097232, Eny2, Nudcd1, Trps1, Gm19303, Tnfrsf11b, Deptor, ENSMUSG00000116498, ENSMUSG00000098308, Dnaaf11, Ccn4, St3gal1, Ptk2, Gm49066, Dennd3, Gpr20, Ptp4a3, Mafa, Zc3h3,
Gsdmd, Scrib, ENSMUSG00000115332, Nrbp2, Plec, ENSMUSG00000088128, Gpaa1, Dgat1, Tonsl, Gm17271, Arhgap39, Commd5, Mb, Myh9, Gm22107, Mfng, ENSMUSG00000097085, Gm10863, Gm49520, Pdgfb, Mief1, Tef, Gm17597, Csdc2, Ccdc134,
Srebf2, Bik, ENSMUSG00000116041, Gm49513, 5031439G07Rik, Cdpf1, Trabd, 1810021B22Rik, Plxnb2, Prickle1, ENSMUSG00000116190, Rapgef3, Asb8, Tuba1b, 4930578M01Rik, Gm49458, Gm25999, Prpf40b, Krt80, Mir1941, Tns2, Igfbp6, Zfp740, Calcoco1, Cbx5,
Zfp385a, Naa60, Gm20695, ENSMUSG00000005983, Ift38, ENSMUSG00000103481, Srl, Tfap4, Coro7, Cdip1, Smim22, ENSMUSG00000008658, Mettl22, Carhsp1, Hapstr1, ENSMUSG00000087384, Prm1, Snn, Gm33155, Snai2, Prkdc, Mcm4, Pkp2, Gm49595, Rimbp3,
Tmem191, P2rx6, Lrrc74b, ENSMUSG00000116936, A930003A15Rik, ENSMUSG00000099233, Gm49598, Gm16618, Mir1224, Alg3, Eef1akmt4, Eef1ece2, ENSMUSG00000116922, Tmem41a, A230028O05Rik, AU015336, 4632428C04Rik, Gm49679, Gm46560, Pigz, Gm49731, Tnk2, Tnk2os, Muc20, Rubcn,
Lmln, Pdia5, Slc49a4, Fbxo40, Mir6540, 4932412D23Rik, Phldb2, Plcxd2, 1700116B05Rik, Cblb, Vgll3, Mir99ahg, Jam2, Adamts1, Map3k7cl, Mir6367, Cryzl1, Smim11, Runx1, Synj2, Tulp4, ENSMUSG00000023809, Gm49632, Prkn, Pacrg,
Gm24867, Gm5091, Zfp51, Gm49691, Gm50433, Zfp948, Zfp945, Grep1, Prss33, Pkd1, Tsc2, Nthl1, Telo2, Msln, Stub1, Pigq, Nhlrc4, Gm17382, Gm50295, Itpr3os, Ip6k3, Gm36199, ENSMUSG00000117575, ENSMUSG00000013562, Cd2ap,
Rcan2, ENSMUSG00000096425, Slc29a1, Lrrc73, Mir6976, Ptk7, Ccnd3, Tfeb, Apobec2, Pspn, Gm36201, Lrrc30, Zbtb14, ENSMUSG00000117069, ENSMUSG00000073374, Tgif1, Myl12b, Spdyaos, Ypel5, Rasgrp3, Fam98a, Qpct, Gm37555, Gm49985, Plekhh2,
Ttc7, 4833418N02Rik, ENSMUSG00000117414, Foxn2, Svil, Esco1, Riok3, Ammecr1l, Prob1, Cystm1, ENSMUSG00000118056, Fem1c, Gm41720, Dmxl1, Gm24514, Megf10, Gm19500, 2210409D07Rik, Slc12a2, Rps14, ENSMUSG00000093026, Mir378a, Arhgef37, Adrb2, Gm9949,
ENSMUSG00000118163, Gm37643, Tubb6, Tcf4, Poli, Cxxc1, Zbtb7c, A330094K24Rik, Atp9b, Socs6, Aldh3b3, Aldh3b2, Dpp3, ENSMUSG00000117966, Capn1, Vps51, Gm50198, Pygm, Rasgrp2, Macrod1, Rtn3, Lgals12, ENSMUSG00000064032, Tmem109, Prpf19,
Ms4a10, Patl1, Tle4, Psat1, Gm50277, Pgm5, Zng1, Vldlr, Ak3, Sgms1, Sgms1os1, A830019P07Rik, Ankrd1, Marchf5, Cpeb3, Sorbs1, Ankrd2, Got1, Poll, Dpcd, Pitx3, ENSMUSG00000097636, Dclre1a, Nhlrc2, Trub1,
Dclre1c, Fam107b, Celf2, Gata3, Cacnb2, Dnajc1, Commd3, Abi1, Yme1l1, Mastl, Tubb4b, Mir3087, Paxx, Ajm1, Surf6, Slc2a6, Mymk, Adamtsl2, Gm25541, Gm13421, Ralgds, Med27, Sptan1, Tbc1d13, Phyhd1,
Miga2, Crat, Ptpa, Ier5l, ENSMUSG00000075416, Usp20, Gpr107, D330023K18Rik, Gm22516, Ass1, ENSMUSG00000090157, Plpp7, Ciz1, St6galnac4, Fpgs, Tor2a, Niban2, Gm13523, Angptl2, Nron, ENSMUSG00000081421, Morn5, Ndufa8, Qtman, Lypd6,
Neb, Ola1, Chn1os1, Rapsn, Mapk8ip1, Lrrc4c, Ldlrad3, Lmo2, A930018P22Rik, Hipk3, Bdnf, Gm13986, Bmf, Ccdc9b, Disp2, Gm14137, Chac1, Zfp106, Pdia3, Catsper2, Mfap1b, Wdr76, Mfap1a, Spg11, Gatm,
Sema6d, Galk2, Gm52974, Bcl2l11, Il1bos, F830045P16Rik, Spef1, Cdc25b, ENSMUSG00000085709, Kif16bos, Kat14, Pet117, Slc24a3, Kiz, Gzf1, Napb, Cst3, Fkbp1a, ENSMUSG00000087433, Mir1953, Srxn1, Id1, Plagl2, Efcab8, Gm14216,
Trp53inp2, Gss, ENSMUSG00000085010, Edem2, Gm14221, Pkig, Tnnc2, Elmo2, Snai1, Gm11475, Gm17180, Tpd52l2, Fabp5, Pde7a, Trim55, Gyg1, Tbl1xr1, Ect2, 1700125G22Rik, Pld1, Skil, Anxa5, 1810062G17Rik, Mir7009, Hspa4l,
Gm37465, Gm30074, Lhfpl6, Gm42901, Exosc8, Alg5, Rfxap, ENSMUSG00000105302, Wwtr1, Commd2, Rnf13, Siah2, 4930593A02Rik, Gm37488, Slc33a1, Gm26850, Schip1, Tmem131l, Trim2, ENSMUSG00000074513, Fbxw7, Sh3d19, Ubqln4, Lamtor2, Arhgef2,
Fdps, ENSMUSG00000105204, Pbxip1, Jtb, S100a16, Psmd4, Sema6c, Cdc42se1, Mllt11, Mindy1, Arnt, Txnip, Polr3gl, Pde4dip, Casq2, Magi3, Lrig2, ENSMUSG00000105659, St7l, Capza1, Inka2, ENSMUSG00000104835, Csf1, Gm12524, Aknad1,
Gm43097, Prmt6, ENSMUSG00000105509, Agl, Snx7, ENSMUSG00000106455, Gm4610, Synpo2, Arsj, Ank2, Ube2d3, 4930539J05Rik, Ppp3ca, Gm5105, Gm43691, Mttp, Eif4e, Mir1956, Sh3glb1, Znhit6, Gm43573, 4930555A03Rik, Nexn, Trp53inp1, ENSMUSG00000085027,
Bach2, Rragd, Aco1, Dnajb5, Atosb, Tpm2, Gne, Frmpd1, Gm829, ENSMUSG00000098999, Nr4a3, Slc44a1, Snx30, Rgs3, ENSMUSG00000085223, Akna, Tnfsf15, Tnc, ENSMUSG00000088367, Kdm4c, ENSMUSG00000085482, Ptprd, Plin2, Mir491, Gm49891,
Caap1, ENSMUSG00000085835, Atg4c, Acot11, Gpx7, Osbpl9, Rnf11, 9630013D21Rik, Mob3c, Mast2, Urod, Hectd3, Btbd19, ENSMUSG00000087807, Nfyc, Gm12890, Mfsd2a, ENSMUSG00000086443, Trit1, Bmp8a, Ndufs5, Pou3f1, ENSMUSG00000098760, Yrdc, 1110065P20Rik,
Zmym4, Zcchc17, Snrnp40, Nkain1, Srsf4, ENSMUSG00000077323, Gm28872, Stx12, Gm13033, Wasf2, Sytl1, Wdtc1, Gm22523, Hmgn2, Myom3, Pnrc2, 1700013G24Rik, Pink1, ENSMUSG00000098364, Pla2g2e, ENSMUSG00000103366, Clcnka, ENSMUSG00000086061, Fblim1, Slc25a34,
Vps13d, Agtrap, Klhl21, Gm9768, Tas1r1, Dffb, Cep104, Lrrc47, Nadk, Mmp23, Ccnl2, Gm16008, Plekhn1, Akap9, Sema3d, Gnai1, Lrrc17, ENSMUSG00000106269, ENSMUSG00000086769, Cdk5, Tmub1, ENSMUSG00000105858, Asb10, Kmt2c, Paxip1,
Insig1, Gm26608, Tmem214, Abhd1, Trim54, Eif2b4, Snx17, Fgfr3, Nsd2, Gm42851, Tnip2, Nop14, Grk4, Rgs12, Mir3097, Hgfac, Mir7689, Sorcs2, Mrfap1, Jakmip1, Gm1043, C130083M11Rik, 8030423F21Rik, Smim20, Rbpj,
Gm17977, Tbc1d1, Gm43004, Atp10d, Sgcb, Gm43799, Tmem165, Ppat, Paics, Gm43594, Cdkl2, ENSMUSG00000088949, Uso1, Scarb2, Ccng2, Antxr2, Gm42759, ENSMUSG00000045238, Hnrnpdl, Sec31a, Arhgap24, Dmp1, Gm26692, ENSMUSG00000105421, Tmem175,
Gak, Zfp605, Sart3, Iscu, Tmem119, Myo1h, Ywhaq-ps2, ENSMUSG00000107256, Gm13827, Cabp1, Triap1, Gatc, Wsb2, 1700081H04Rik, Gm10390, Gm42930, Naa25, P2rx4, Orai1, ENSMUSG00000106555, Rhof, Gm38102, Vps33a, Cdk2ap1, Nupr2,
Gusb, Auts2, Castor2, Gm15627, Gtf2i, Limk1, Tbl2, Baz1b, ENSMUSG00000092402, Ift22, Ache, Gm42456, Pcolce, Lrch4, Cops6, A430033K04Rik, ENSMUSG00000106127, Mir339, Snx8, ENSMUSG00000097559, Baiap2l1, Dmrt1i, Usp12, ENSMUSG00000104845, Slc7a1,
Gm15409, ENSMUSG00000108207, Gm42787, Gm43150, Stard13, Bet1, C1galt1, Coxfa4, Tmem106b, Lmod2, Tspan33, Lncpint, Gm14532, Exoc4, Slc35b4, Akr1b1, Agbl3, Cyren, Ptn, Zfp862-ps, Repin1, Gm44965, Ccdc126, ENSMUSG00000108236, Hoxa3,
Gm28308, Pde1c, Abcg2, Herc3, E230016M11Rik, Gadd45a, Gm26628, Rtkn, Cyp26b1, A430078I02Rik, 1600020E01Rik, Sec61a1, Gm44430, Mcm2, Gm44123, Hdac11, Tmf1, Foxp1, ENSMUSG00000107558, Ppp4r2, Gm44169, Lmcd1, Cav3, Gm43963, Hrh1,
Tmcc1, ENSMUSG00000092625, Depp1, Rasgef1a, Lrtm2, Fbxl14, Kdm5a, ENSMUSG00000078042, Spsb2, Gapdh, Tnfrsf1a, Atf7ip, Gm44140, Slco1a6, Tnnt1, Gm15873, Ssc5d, Sbk2, Dact3, 9330104G04Rik, Qpctl, Snrpd2, Rtn2, Ercc1, Ckm,
Gm45167, Gm45114, Gm16184, Pinlyp, Xrcc1, Erf, 2310022A10Rik, Akt2, Zfp607b, Fbl, ENSMUSG00000109015, Pak4, Fbxo17, Hnrnpl, Gm10648, Mir1964, Zfp568, Kmt2b, Mir3569, Gpi1, ENSMUSG00000086631, Gm37452, Klk11, ENSMUSG00000108322, Ptov1,
Irf3, Tead2, Trpm4, Hrc, Ruvbl2, ENSMUSG00000110357, Mamstr, ENSMUSG00000003271, ENSMUSG00000109602, Myod1, Gm2788, Klf13, 1810008I18Rik, Gm10974, ENSMUSG00000109039, Mef2a, ENSMUSG00000109329, Igf1r, Pgpep1l, ENSMUSG00000108821, B130024G19Rik, Gm30459, Akap13, Polg, ENSMUSG00000108599,
Ap3s2, ENSMUSG00000097699, Zfp710, Idh2, Tm6sf1, Zfand6, 2610206C17Rik, Prss23, Tmem126b, Pcf11, Aamdc, Dgat2, Pgm2l1, Gm34821, ENSMUSG00000099137, Rab6a, Mrpl48, P2ry2, Atg16l2, ENSMUSG00000110301, Xntrpc, Rnf121, Xndc1, Art1, Dennd2b,
Eef2k, Gm44985, Il4ra, Il21r, Nupr1, Ypel3, ENSMUSG00000055323, Pagr1a, Pagr1b, AI467606, Zfp668, Zfp646, Prss36, Pycard, Gm45205, Trim72, ENSMUSG00000108696, Cox6a2, Zfp696, Tacc2, Abraxas2, Scgb1c1, C330022C24Rik, Cox8b, Mir210,
Tmem80, Deaf1, Taldo1, Tnni2, Tspan32os, Osbpl5, Mrgpre, Fadd, LTO1, Bc1, Lig4, Abhd13, Gm6524, Spaca7b, Cul4a, Pcid2, Mir1968, Myom2, Agpat5, Ckap2, Ank1, Mir486, Mir3107, Golga7, Gm45412,
Nsd3, Thap1, Erlin2, Gm38414, Mtus1, Fat1, ENSMUSG00000110409, Mtnr1a, Sorbs2, Pdlim3, Acsl1, ENSMUSG00000109930, Clcn3, ENSMUSG00000045746, Gm16178, Palld, Gm22018, Lzts1, Armc6, Sugp2, ENSMUSG00000080058, Mast3, Arrdc2, Myo9b, Haus8,
Ocel1, Ankle1, Abhd8, Mrpl34, Pgls, Tpm4, Mir7068, Tmem38a, Smim7, Nwd1, Large1, Hmox1, Lsm6, Otud4, Gm17072, Elmod2, ENSMUSG00000110580, Gm45823, Dnajb1, Gm45778, 1700067K01Rik, ENSMUSG00000074215, Gm37352, Mri1, Nfix,
ENSMUSG00000118643, Mylk3, Gm45640, Gm45335, Gm15889, Kifc3, Mmp15, Got2, Nol3, Tppp3, Hsd11b2, Pla2g15, Dhodh, Vac14, Mlycd, 6430548M08Rik, Gse1, 1700016A09Rik, ENSMUSG00000097812, ENSMUSG00000110656, Piezo1, Cbfa2t3, Spg7, Gm38092, Gm29773,
Arv1, Ttc13, Gm16237, ENSMUSG00000110498, Gm31718, Tmem123, Endod1, Bkgd, Fbxl12, Tyk2, Slc44a2, Epor, Dcps, Gm25630, Slc37a2, Gm48081, Robo3, Gramd1b, Hspa8, Gm48611, Mir100hg, Gm48529, ENSMUSG00000110864, Usp28, Ttc12,
Dixdc1, Cryab, Hspb2, Layn, Acat1, Pstpip1, Neil1, Csk, Cd276, Gm49759, ENSMUSG00000111033, Fem1b, Cln6, Calml4, Gm6257, Gm2553, Gm47350, Parp16, Tpm1, Mir190a, Rora, Bnip2, Cgnl1, Gm37663, 4930509E16Rik,
Ccpg1, Pierce2, Atosa, Filip1, ENSMUSG00000088908, Myo6, Ttk, Gm28231, Gm29395, ENSMUSG00000056418, Zbtb38, Mir7243, Ky, ENSMUSG00000099491, Gm29600, Uba5, Acad11, Nudt16, Ifrd2, Gm16343, Ndufaf3, ENSMUSG00000103103, Mir425, ENSMUSG00000092915, Mir191,
Gm24259, Cdc25a, Ptpn23, Glb1, Tmppe, Gpd1l, Tgfbr2, Gm18489, Gm17396, Gm47320, ENSMUSG00000111816, 5830454E08Rik, Gm47092, Klhl40, Gm47108, Ano10, Gm17020, Gm14635, Usp11, C1galt1c1, Mospd1, Vma21, Srpk3, F8, Fundc2,
Vbp1, Eda2r, Diaph2, Armcx1, Morc4, Acsl4, Atp6v1h, Tram1, Gm38033, Gm42417, Map4k4, Tmem182, Tmeff2, Mars2, Trak2, Gm973, Platr12, ENSMUSG00000093843, Abcb6, Speg, Asic4, Slc4a3, Pid1, Fbxo36, Spata3,
Gigyf2, Gm19582, Gm38365, Arl4c, Agap1, Gm38277, ENSMUSG00000098368, Gm28382, Otos, Pask, Ppp1r7, Ano7, Ppip5k2, Phlpp1, Gm20753, Dbi, Slc45a3, Ppp1r12b, Gpr37l1, Rnpep, Ascl5, ENSMUSG00000097113, ENSMUSG00000102277, Gm37045, Gm38009,
Rgs8, Rnasel, C230024C17Rik, Gm5532, Tor1aip1, Soat1, Tor3a, Gm32391, ENSMUSG00000102363, Gm37856, Styxl2, Rxrg, Ppox, Usp21, Dusp23, Gm36992, Gm15423, Coq8a, Lefty1, Cnih3, Srp9, Gm37516, Aida, Brox, Gm23349,
Gm38251, Rrp15, ENSMUSG00000097784, Ptpn14, Rps6kc1, Pacc1, ENSMUSG00000095504, Plxna2, Cr1l, Ppp1r14c, Zbtb2, Ginm1, Ppil4, Shprh, Aig1, Hivep2, Gm20655, Ifngr1, ENSMUSG00000111950, Ptprk, 9330159F19Rik, Frk, Slc60a2a, ENSMUSG00000089186, Fig4,
Gm47473, Snx3, Ostm1, Pdss2, Prdm1, Tbc1d32, Lims1, Vsir, Slc29a3, Pald1, Jmjd1c, ENSMUSG00000112612, Krtap10-33, Trappc10, Cdc34, Bsg, Ptbp1, E130317F20Rik, Midn, Mknk2, Slc39a3, Zbtb7a, Nmrk2, Fzr1, Gm16104,
Nfic, Gna11, AU041133, ENSMUSG00000112110, Glt8d2, Chst11, Gm37908, Mybpc1, Gm48126, Nr2c1, Mir7211, Mrpl42, Atp2b1, Acss3, Nav3, Gm48851, Atxn7l3b, ENSMUSG00000097185, Wif1, Tbk1, Mon2, Gm30539, Ctdsp2, Tsfm, Gm16229,
Rnf41, Cdk2, Rdh5, Slc35e4, Polm, Tmed4, Gm11978, Upp1, Sptbn1, Gm8098, Stc2, ENSMUSG00000092889, Cyfip2, Sqstm1, Mgat4b, Xtbd1, Irf1, Gm12224, Zfp692, Zfp39, ENSMUSG00000086063, Snap47, Jmjd4, Mprip, Pld6,
Drg2, Usp22, Mapk7, Trpv2, ENSMUSG00000055134, Usp43, Slc25a35, Zbtb4, Txndc17, 4933427D14Rik, Gm57849, Mir6926, Rpa1, Smyd4, Rilp, Gm45027, Coro6, Ccnq, Ksr1, Adap2os, Rnf135, Med13, Pdk2, Spop, ENSMUSG00000087117,
Mrpl45, Pip4k2b, Mir8102, Rara, Krtap1-3, Krtap9-3, Gm14182, Gm14186, Krtap4-26, Krtap9-5, P3h4, Klhl11, Mlx, Psmc3ip, Ramp2, Becn1, Slc25a39, ENSMUSG00000082487, Spata32, Kansl1, Limd2, ENSMUSG00000078251, Nherf1, H3f3b, Rhbdf2,
Septin9, Tmc6, Hgs, Arl16, Slc16a3, Uts2r, Ogfod3, Hexd, Narf, Nbas, Lratd1, Lpin1, Gm47860, Sox11, Gm31333, Dld, Atxn7l1, Lsmem1, Gm17056, Pnpla8, Gm47096, Egln3, Ppp2r3c, Prorp, 9330151L19Rik,
Gm49383, Gm3086, Frmd6, ENSMUSG00000113900, Fntb, Gphn, Gm48226, Erh, Slc39a9, Smoc1, Acot2, Dnal1, Ptgr2, Ttll5, Erg28, Tgfb3, Gm48008, Irf2bpl, Gm15745, Gm18631, Gm18504, Zc3h14, Fbln5, Syne3, Gm47648,
Gm47650, Cyp46a1, Begain, Wdr20, Traf3, Cdc42bpb, Exoc3l4, ENSMUSG00000097081, Klc1, ENSMUSG00000113088, Mir6940, Macc1, Gm48374, Lyst, Trim27, ENSMUSG00000081576, Abt1, H3c6, Ripor2, Serpinb9, Psmg4, Gm47150, Gm47157, 1700011B04Rik, ENSMUSG00000114828,
Sirt5, Rbm24, Tpmt, Kdm1b, Ippk, Ogn, Sema4d, Gadd45g, Nfil3, Nsd1, Rgs14, Slc34a1, Fam193b, Naa35, Gm48488, ENSMUSG00000114452, Fbp2, Ercc6l2, Zfp457, D030007L05Rik, Clptm1l, Acot12, 4833422C13Rik, Homer1, Hmgcr,
Tnpo1, Mccc2, Pik3r1, Nln, Sgtb, Trappc13, Trim23, Shld3, Pde4d, Map3k1, Cdc20b, A430090L17Rik, Isl1, Nnt, ENSMUSG00000116207, Dnase1l3, Nr1d2, Kcnk5, Chchd1, ENSMUSG00000097577, Arhgef3, Bap1, Phf7, Capn7, Gm49270,
Ankrd28, Sncg, Wapl, ENSMUSG00000115007, ENSMUSG00000115209, Gm49123, Gm49124, Ddhd1, Mir5131, ENSMUSG00000115410, Gm48986, Tep1, Gm26782, Rab2b, Cmtm5, Myh7, Gm23596, Gm8971, Fgf9, Sgcg, Ccdc25, Clu, Adam2, Trim35, 1700001G11Rik,
Bnip3l, ENSMUSG00000114446, Sorbs3, Klf5, Lmo7, Gm49033, ENSMUSG00000115652, Npr3, Mir7212, Gm35019, Angpt1, Sntb1, Gm49210, Rnf139, Gm49356, Cyrib, Adcy8, ENSMUSG00000091412, Peg13, ENSMUSG00000099958, Zfp707, ENSMUSG00000116120, Gm49540, Txn2, Tmem184b,
Dnal4, Atf4, Adsl, Gm49476, Cenpm, Smim45, Septin3, ENSMUSG00000116409, Zbed4, Pim3, Mapk12, Chkb, ENSMUSG00000079242, Gm44502, Rabl2, Yaf2, Ano6, Gm49173, Slc38a1, Snora2b, Cacnb3, Arf3, Lmbr1l, Tuba1c, Gpd1,
Larp4, ENSMUSG00000100084, Dip2b, Higd1c, Gm5475, Tekt5, Gspt1, Mir1945, Ercc4, Fgd4, Thap7, Gm49785, Chrd, Ephb3, Etv5, ENSMUSG00000116847, Gm26569, ENSMUSG00000084444, Gm49736, Ncbp2, Ncbp2as2, Pak2, Osbpl11, Slc12a8, Heg1,
Itgb5, Gsk3b, Usf3, Ccdc80, Atg3, Slc35a5, Cd47, Alcam, Nfkbiz, ENSMUSG00000097896, Filip1l, Robo2, Tiam1, Cfap298, ENSMUSG00000116607, Epcip, Ifnar2, Il10rb, Itsn1, Rcan1, Gm49722, ENSMUSG00000097139, Cbr3, Morc3, ENSMUSG00000116927,
1600002D24Rik, Tfb1m, 1700102H20Rik, Ezr, Pde10a, Wtap, ENSMUSG00000116851, ENSMUSG00000116647, Prdm9, Riok2, Gm53028, Lnpep, Kremen2, Tbc1d24, Bricd5, ENSMUSG00000117577, Mettl26, Gm50328, BC004004, Gm50016, Btbd9, Zfp870, Enpp4, Runx2, Gm17080,
Vegfa, Tbcc, Plcl2, Dpp9, Vmac, Gm49866, Twsg1, Washc1, Ptprm, ENSMUSG00000097282, Myl12a, Lpin2, Cox7a2l, Socs5, Calm2, Gm4832, ENSMUSG00000117369, Gm34804, Kif5b, ENSMUSG00000117519, Rab18, Gjd4, Rmc1, Nol4, Mapre2,
ENSMUSG00000086287, Wdr33, Epb41l4a, Apc, Pkd2l2, Reep2, Egr1, Etf1, Ankhd1, Tmco6, ENSMUSG00000117919, Mcc, A930012L18Rik, Hsd17b4, Lmnb1, Marchf3, Synpo, Gm37774, Atp8b1, Sec11c, Mc4r, Smad7, 2900057B20Rik, ENSMUSG00000090451, Gm16312,
Syt12, 2010003K11Rik, Snx32, Ltbp3, Syvn1, Ppp2r5b, Ehd1, Gm14963, Sf1, Kcnk4, Fkbp2, Dnajc4, Nudt22, Trpt1, Taf6l, Gm3443, Mir1192, Apba1, Pabir1, Rcl1, Insl6, Minpp1, Gm54639, Slc16a12, Fra10ac1,
Pdlim1, Gm16027, Mir8091, Slc25a28, BC037704, Cutc, Cox15, Chuk, Pdzd7, Kcnip2, Fbxl15, Cnnm2, Sfr1, Cfap58, Dusp5, Gm50394, Rbm20, Gpam, ENSMUSG00000118099, Vwa2, Afap1l2, Ablim1, Prdx3, Prpf18, Optn,
Sec61a2, ENSMUSG00000085818, Proser2, Taf3, ENSMUSG00000103570, Gm37975, 4930426L09Rik, Pip4k2a, 4921504E06Rik, Arrdc1, Pnpla7, Mrpl41, Grin1, Npdc1, Ptgds, Rabl6, Tmem250, Dnlz, ENSMUSG00000086779, Inpp5e, Ttf1, Pkn3, Sh2d3c, Gsn, Dab2ip,
Ttll11, Gm13474, Zeb2, Zeb2os, ENSMUSG00000098566, Gm13481, Epc2, Gm13522, Arl5a, A430018G15Rik, Fign, Wipf1, Nfe2l2, E030042O20Rik, Ttn, Ccdc141, Sestd1, Itprid2, Pde1a, Madd, Ckap5, Harbi1, Atg13, Cd82, Abtb2,
Gm13912, Fmn1, Scg5, Gpr176, ENSMUSG00000084028, Rpusd2, Ppp1r14d, Oip5os1, Gm14978, Duox2, Duoxa2, Fbn1, Fahd2a, Mertk, Chchd5, Gm14029, Mavs, Chgb, Ankef1, Kif16b, Snx5, Mgme1, Fam110a, Sox12, 1700030C14Rik,
H13, Mylk2, Foxs1, Mapre1, Zfp341, ENSMUSG00000097602, Chmp4b, Cnbd2, Scand1, Tgif2, 5730471H19Rik, Gm23925, Gm14241, Ywhab, Dbndd2, Pigt, Ube2c, ENSMUSG00000086453, Ctsa, Neurl2, Zfp335, Zfp335os, ENSMUSG00000085618, ENSMUSG00000088926, Gm11476,
Zfp217, Rbm38, Stx16, Taf4, 4921531C22Rik, Mrps28, Zbtb10, Mtfr1, ENSMUSG00000048106, Nceh1, Mynn, Abhd18, Larp1b, Gm2328, Elf2, Naa15, Erich6, ENSMUSG00000103502, ENSMUSG00000102677, Gm35584, Bche, Rapgef2, Crabp2, Gm37584, Msto1,
Krtcap2, Trim46, Gm55835, Tpm3, Gm23464, S100a4, Mrpl9, Oaz3, Gm15265, Anxa9, Rprd2, Vps45, Bola1, H2ac21, H2ac20, Gm15444, ENSMUSG00000106431, H4c14, Gm38227, Hjv, Gphr, Gja5, Sike1, Rbm15, Gstm5,
4933431E20Rik, Amigo1, Rtca, ENSMUSG00000057359, Mir760, ENSMUSG00000105057, Usp53, Sec24d, Gm43824, Slc39a8, Lmo4, ENSMUSG00000105619, ENSMUSG00000048652, Adgrl2, Plekhf2, Rmdn1, C9orf72, ENSMUSG00000084828, Ndufb6, Ubap2, Myorg, Hint2, Glipr2, Slc25a51, Gm12411,
Klf4, Musk, ENSMUSG00000086139, Ttc39b, Cntln, Focad, Gm49890, Tusc1, 0610025J13Rik, Alg6, Cdcp2, Czib, Cc2d1b, Gm12743, Mir761, Cdkn2c, Faf1, Spata6, Nsun4, Ipp, Elovl1, Foxo6os, Mycbp, Mtf1, Snora44,
ENSMUSG00000064949, Snora16a, ENSMUSG00000105911, ENSMUSG00000080615, Xkr8, Mir7017, Tent5b, Sh3bgrl3, Zfp593os, Trim63, Extl1, Mtfr1l, Man1c1, Clic4, ENSMUSG00000085833, Rap1gap, Rap1gapos, Aldh4a1, Fhad1, Nol9, Plekhg5, Acot7, Smim1, Rer1, Morn1,
Slc35e2, AW011738, Abcb4, 5031425E22Rik, Kmt2e, ENSMUSG00000088359, Gm43566, Hycc1, Slc4a2, Agap3, ENSMUSG00000104190, Gm43611, Gm43808, Ost4, Nrbp1, Gm9970, Gm10463, Ywhah, Maea, Dok7, Afap1, Tbc1d14, D5Ertd579e, Man2b2, Wfs1,
Gm20052, Gm43020, Gm42555, Gm15820, C030018K13Rik, N4bp2, ENSMUSG00000106978, Gm43769, Apbb2, Nfxl1, Usp46, ENSMUSG00000072852, Parm1, Prdm8, Mrps18c, Helq, Gm43511, Gm42934, Wdfy3, ENSMUSG00000106492, Aff1, Gbp11, 2900026A02Rik, Gm43335, Gm42797,
Mir7027, ENSMUSG00000107353, ENSMUSG00000081282, Gm43579, Atxn2, Clip1, Gm43797, Ogfod2, ENSMUSG00000085433, Pitpnm2, Kmt5a, Rabgef1, Gm43483, Gm42992, Mir7035, Pdgfa, 6330403L08Rik, Dnaaf5, Gpr146, ENSMUSG00000095016, Kif19b, Lfng, Gm43703, Tecpr1, Gm43267,
Smurf1, Arpc1a, Rnf6, Cdk8, Lnx2, Polr1d, Wdr95, ENSMUSG00000106674, Pdk4, Tmem168, Samtor, Cped1, Impdh1, Strip2, Cpa1, 2210408F21Rik, Gm42895, Chchd3, Cald1, Parp12, 4930599N23Rik, ENSMUSG00000104254, Tcaf2, Zfp282, Fam221a,
Osbpl3, Hoxa11, ENSMUSG00000086427, ENSMUSG00000098717, Mturn, Gm28402, Nod1, Mindy4, Serbp1, Smyd1, Tgoln1, Gm43890, Tet3, B230319C09Rik, Zfp638, Gm44127, Cct7, Pradc1, Pcyox1, Iqsec1, Gm15737, Slc25a26, Arl6ip5, Lmod3, Pdzrn3,
Creld1, Irak2, Gm43912, Ghrl, Atg7, Tamm41, Slc6a13, Pex5, Ptpn6, Tpi1, Gnb3, Mir8113, 4930417O13Rik, Ltbr, Rad51ap1, Ferry3, Tigar, Tead4, Rhno1, Foxm1, Plbd1, ENSMUSG00000088239, Cmas, C2cd5, Sinhcaf,
ENSMUSG00000085355, Zfp667, Clcn4, Mir5620, Pnma8b, ENSMUSG00000108807, Mir3100, Nectin2, Dedd2, ENSMUSG00000108523, Megf8, Cxcl17, Snrpa, Actmap, Itpkc, ENSMUSG00000084974, Numbl, Sertad3, Map3k10, Supt5, Map4k1, Eif3k, Zfp82, Tbcb, Polr2i

Transcription factor: Myog (myogenin)
